Organism: Homo sapiens
Source: KEA3, STRING library
Content: functional partners from STRING

Associated proteins (1081):
ITCH, NUAK1, ANKDD1A, MRPS7, MYC, STK38L, CADPS2, PRKAA2, CACUL1, FKBP1B, CNBD2, SLC2A13, SMYD1, EIF4G2, MAP2K5, CREB3, PHB2, PPP2R5D, PAK3, SREK1, XPNPEP3, FOS, SBK1, PIK3R2, CORO2A,
LRRK2, ADCY2, PRKCZ, INSR, EIF4E, ANKEF1, ACVR1C, EIF4A3, ESR2, PPP2R2B, LAMP2, NOP14, MDK, SDCCAG8, ADCY5, GAS7, CDKN2A, EPHB1, STK24, PRKAB1, SUV39H2, FOXF2, REM2, MYO1E, MDM2,
FOXD1, SCAP, ACVR2A, CHM, MAP3K8, WIPI1, STK4, NPR3, NR2E3, PHLPP1, RHOT2, RRAGB, ANK2, BECN1, CREB5, EIF3B, IRS1, GUCY2F, NFKBIA, RXRB, RPS19, GMPS, FLT3LG, MAPKAPK3, LNPEP,
TCEANC2, PPP2R5C, PRKCD, ANK1, SMYD2, NSMCE3, FKBP1A, ADAMTS17, EIF3CL, PPP4C, ARRDC3, TP53, MIB2, SIRT3, CDC25C, EIF4A2, YWHAH, SETMAR, CDK2, ASH2L, EEF1AKMT1, GNAO1, RPS13, MAPK1, LIMK2,
RASL11B, DYRK4, PHLPP2, ARRDC1, CDC42, PASK, ATG13, DYRK1A, EIF5B, PPP6C, CS, TSC1, NPC1, DBR1, RBBP4, CDKN1B, PDK4, RASA2, MAP4K2, SHANK1, HERC3, MAST1, SMURF1, RBL1, ATF4,
RPL38, NEK2, EEF1A1, GNA14, HOXA9, PKN1, MYO1F, MAP3K4, UBE3C, PBK, MAPK12, CDC25A, ENG, RORB, ADCY8, GUCY2C, PSMA7, FOXD4L1, YWHAE, PSKH2, JAZF1, SETD1A, GNAI1, IGSF21, RASD1,
IRS2, RCOR3, SFN, CD34, DNAJC6, CORO1A, CD48, PDIK1L, FOXA3, ARRDC5, ASCC1, RBL2, IP6K3, SSBP2, HRAS, APLP2, RRAGA, RHOT1, EHMT1, CAMK4, KCNH7, TSC22D4, MITF, E2F7, MET,
CARM1, CAMK2D, FOXI2, EVA1A, DMRTA1, HSFX1, FOXD4, HDAC5, HCK, ORMDL3, HSF1, KLC1, RPS6KC1, ERBB4, GUCY1B1, LCK, ULK2, SIRT5, MAP4K3, TSSK6, NFE2L1, NEK7, RASL10B, UPK2, STK3,
AREL1, IDH3B, CDC6, MAF1, HERC6, HNRNPC, ADCY3, PAK4, FOXP4, FUS, JAK2, SESN1, TSC22D3, NUP98, PPP1R12B, CDK15, CERS2, UBE4A, STK25, PI4KA, TPTE2, TUBGCP3, PIKFYVE, HERC5, BRPF1,
CAMK1, CAMK2G, CREB1, FOXD2, TNKS, TRRAP, CDKN2B, EHMT2, SUB1, FOXI1, TNS3, FOXR2, WWC1, NRAS, STK39, IFIT3, MAPK8IP3, SPTLC1, PRKACB, GUCY2D, UBE3B, PPP2R5E, PIK3C3, PPP3CC, THPO,
FGF13, MX1, PPP2CA, PRPF8, GNAT2, ALPI, EP300, RB1CC1, REV1, ACTA1, PRKAR1B, HDAC7, ATP13A3, BRPF3, YWHAQ, TRPM1, MYLK4, NPC1L1, ALYREF, ORMDL1, TRPM8, PTEN, ADHFE1, MRPL36, EXOSC6,
PNCK, SYNJ1, PPP2R5B, HACE1, C18orf32, G3BP1, MAGI3, ABL1, PPP3CA, SH3PXD2B, PIM3, FOXO6, RUVBL1, IP6K2, PPP2CB, KDM4C, FOSB, DEPTOR, FEZF1, AKT3, MAP2K1, PIK3R4, ADCY6, PRKCQ, SSBP3,
EXOSC2, PPP2R1B, MAPK9, IKBKB, CAMK1D, TXK, PLEK, DYRK2, PROCR, DYRK1B, JAG1, FOXD4L6, PPP1R12C, HCRT, TRPA1, DAPK3, HSF4, MAP3K7, AKT2, RALB, PKN2, SOS2, PKN3, GFI1, PLPP5,
MAFB, ANKRA2, MATK, EIF2B3, FOXS1, NFKBIZ, ATG3, TNS2, GPD1, SYNJ2, EIPR1, TSC22D1, RRN3, GNA13, SESN3, MAPK3, IL4, AKT1, RRAD, PSKH1, BNIP3, MIX23, ABCG2, SLC36A1, GAPDH,
HIPK2, NEDD4, ADCY7, GABARAPL1, WWTR1, DDX5, CDKN2C, E2F2, FOXD4L4, IER5, PPP2R5A, ALPG, PLEKHA5, ATR, PPRC1, RIPK3, IGF1, ITPKB, DIRAS1, CAMK1G, ANKRD60, CDK1, FOXA1, BLK, CORO6,
CYCS, EIF4EBP3, TARBP2, GSK3A, TSSK1B, CALM3, MRAS, IGBP1, WIPI2, GRAMD1A, SIRT7, GNB5, ACTG2, PHKG1, PPP2R2A, TCEANC, PIM1, RHOC, RASD2, HOXB4, YAP1, PPEF1, E2F8, EGR2, GPR37L1,
PAIP1, PDK1, SLAMF1, GPD1L, MAPK8, CSNK1G2, GAPVD1, FOXJ1, PRKCI, DDIT4L, PIDD1, ZNF830, ALKBH4, CSF3, WWC3, CSF1R, ALB, ANKRD42, BCL2L1, LAMP3, DYRK3, ATG101, ACER1, SMPD2, EIF4E2,
CHEK1, NOTCH1, FOXA2, PLA2G4A, CDK18, RERGL, MED1, BATF, SMAD3, CDKL2, MEIS1, ANKRD65, POLI, RHOQ, SYK, FLT3, USP15, MAPK7, PPP1CB, PIK3CD, RNASEL, BDP1, UNC79, GNAS, FOXJ3,
MAGI2, FOXM1, CHML, ANXA2, RIPK4, HUWE1, STK26, PDCD10, ACTB, NPRL2, SESN2, JADE1, ADCK2, JAK1, OAS2, NFKB2, TPT1, PTPRC, JDP2, ADCY1, PRR5, FKBP8, RAB6A, ATG5, PPP2R2C,
PPP1CA, HECTD1, E2F4, MPL, SLC6A7, RBBP7, PGK2, YWHAG, TSSK3, HDAC4, CDK6, LOC102724560, CDKN2D, EGLN1, STK33, UBE2J2, HIPK1, NPR1, ANKRD27, STK40, HNRNPA2B1, RAB41, STK17B, FOXD3, BARD1,
LONRF2, MAPK15, SCN5A, YWHAZ, PRKAG2, ANKLE1, RECQL4, MAN2C1, CDK7, KDM4A, RERG, ADCY9, ULK3, REM1, SLF1, CERS5, PPP2R1A, PRKACG, CIB1, DLGAP3, TRIP12, SHANK2, FOXK1, PRKCH, CASP3,
SOD3, ANKRD61, HDAC3, SMG1, EIF3C, RPTOR, ALPP, EIF3H, BTRC, CD19, RHEBL1, VAPA, FOXN2, HECTD3, SETD2, SH3GL1, SIRT1, CDC5L, GNA12, PAH, IL3, RAD51, GFI1B, ATG2B, SCD,
FOXD4L3, BRAF, TSC22D2, ZNF879, TEN1-CDK3, BAG3, EIF4A1, CERS6, PGK1, TYK2, HDAC1, KANK2, ATG7, BATF3, GNAT1, KITLG, HSF2, HDAC9, HTT, PTGR1, HDAC6, RHOA, PRKX, EIF4B, CDK5,
CYC1, RRAGC, ESPN, HSFX2, GNAZ, KDM4B, NT5E, LEPR, SIRT4, TERT, HNRNPF, TNS1, FOXL1, RPS27A, EIF4EBP1, GRAMD1B, PIK3CB, PRKAR2B, ERAS, FOSL1, TSC2, ANKRD1, RAP1A, DOCK1, FOXP1,
CD44, GNA15, NF1, CDK10, VPS11, BTK, STK35, CSNK1A1L, ECE2, POLD2, PAAF1, HNRNPM, CCNB2, RASL12, GRB10, FOXC1, CDK4, PPP1R12A, NCOA3, SLC2A10, LAMP5, GNB2, MLLT3, S100A10, CD5,
ITGA2B, CUL1, OAS3, PPP2R2D, TP53RK, FOXR1, PTK6, NUAK2, CUL3, EIF4EBP2, MELK, RAB6C, GNAL, BCKDK, JADE3, NLN, GNB4, PIM2, SOD2, A1BG-AS1, EGLN3, PRKCE, DOCK3, ROCK2, TPTE,
MRPL38, MED26, MAGIX, S100Z, PRKAA1, ITGAM, GATA1, CASKIN2, RIT1, HBS1L, ANK3, TCEA2, PDK3, ZNF699, LRRK1, SOS1, DOCK2, INS, CAT, PIK3C2A, MAP2K7, MKNK2, VAPB, KAT2B, AKT1S1,
INSRR, PPP3CB, DDX17, PPP5C, A4GALT, EXOSC3, EZH2, GAK, ARHGEF1, PIK3C2B, EFTUD2, CSF3R, IKBKG, RORA, ESR1, NUBP1, WWC2, MAP2K3, HECTD2, WDR59, EXOSC4, RPS18, FYN, KANK4, MTOR,
PHF14, PRKAR2A, FOXH1, CORO1C, RARA, GPR152, PIK3R3, SPAG9, PPP3R1, FOXK2, ARRDC4, ATP2A3, STAT5B, LYN, CDC25B, CALM1, SH3PXD2A, MAPK6, KRAS, RAB12, MLLT6, STAT5A, EEF2K, MAP1LC3A, FOXJ2,
PHKA2, HNRNPDL, ATF7, RIT2, FOXO3, ACTG1, IP6K1, MAPKAPK2, AVP, RAF1, GNAT3, TRPM7, TREH, PSMD10, RAP2C, MARCHF11, MLLT10, FOXE1, ACER2, SCD5, APP, SMURF2, HSPA8, GSK3B, PRR5L,
MAPK10, EIF5, ANKMY2, MAPKAP1, ORMDL2, ACVR2B, SEC13, POTEF, EIF4G3, VPS18, RPL10A, EEF2, ATG9A, E2F1, PRRX2, TCEA3, FOXO1, YES1, DIRAS2, MAP2K2, DOCK5, FOXN3, MLST8, GNAI3, NUDT12,
SLC2A8, KANK1, PAFAH1B1, RPL17, GNB1, NIM1K, HERC4, RBPMS, GNA11, RHOB, DLL1, ERBIN, VDR, TSSK4, SUOX, NDUFS7, PUDP, NPR2, IGF1R, IPMK, GNAQ, FOXF1, TRIB3, WAC, NFKB1,
EIF2AK4, RHBDD1, FOXC2, FGF2, RPS6KB1, TCEA1, NCBP1, CDKL1, GUCY1A2, ANXA5, PPP1R16A, STK17A, ZMYND15, RASA3, COASY, RHEB, GNAI2, SKP1, PRKAB2, SCAND3, UBR5, UBE3A, ATF2, SUV39H1, GAB2,
FOXB2, HSPA1A, RICTOR, ATF3, OXSR1, CD3E, ARAF, EMX1, FOXD4L5, FXR2, PDCL2, TFE3, FOXL2, KMT2C, SLC2A6, PPM1L, SLC36A2, UBE2J1, E2F5, FOXN4, HSPA5, SOD1, SPTLC2, ASB13, PI4KB,
SMYD3, MAP2K6, RRAS2, KANK3, UQCRFS1, RPL8, ADCY10, SRPK1, BATF2, IDH3G, NEK3, PIK3CG, TRPM3, ATP6V0A1, CDK16, BOLA2, TEAD3, FOXE3, ANKRD53, IL1RN, ATP6V0A4, PVALB, FOXB1, LRIG3, FXR1,
MIB1, CDK14, KDM4D, SREBF1, ARF3, EPHA8, EIF1, CALM2, ADCY4, NGDN, DCAF7, ANKRD17, WNT1, MAPK13, FOXP2, MICU2, MAPK14, TRIB2, PAK1, TRIB1, FEZF2, SP1, PPP1CC, ACER3, CREBRF,
SMYD5, ANKDD1B, FOXG1, CPLANE2, CYFIP1, HIF1A, CSNK1E, TSSK2, PLEKHA7, PPP5D1P, RAC2, EZH1, PPIL1, FA2H, CSK, LAMP1, PSME3IP1, MOS, MAP4K1, GNB3, PKMYT1, HECW2, MAP2K4, FKBP1C, PRKACA,
RAP2A, CLPS, RRAGD, BOLA2B, CERS3, PDK2, PI3, TBPL1, ANKHD1, FOXQ1, GEM, PNMA8B, EIF4G1, RB1, AGT, E2F3, SLCO3A1, HDAC2, STK16, TEAD1, DDIT4, CERS4, PHKG2, TEAD2, CNPPD1,
NDUFS5, PDPK1, GUCY1A1, HUNK, ILK, CDK9, ANKAR, EGR1, DOCK4, ARRDC2, PRKAR1A, PIK3CA, KAT2A, FAH, STAT3, MAPK4, DAPK2, KIT, HDAC10, HPS3, RAP1B, EGLN2, CIT, FOXP3, EXOSC8,
TXNIP, PPEF2, CDK17, RUFY1, ATM, ROCK1, HNRNPA1, FRK, HIPK3, ITPKC, PINK1, RRP15, KDM4E, RASL10A, MAP4K5, NEDD4L, JUN, DIRAS3, EIF3F, RAC3, MAGI1, IL6, SRC, E2F6, SLC2A12,
BLM, WWP1, CD68, NEK6, KLB, METTL1, RAC1, PTPRCAP, STRBP, USP39, GATA2, JADE2, PDCD4, CDK3, EEF1G, FOXN1, SPTLC3, CORO2B, PAK2, SIRT6, TESK2, FOXI3, PPP1R16B, ZNF778, MAPK11,
WWP2, TRH, STK11, HECW1, TGFBR1, NOTCH2, HIPK4, TRPM6, RALA, RABGEF1, FMR1, RPS6, CDC42BPB, TMEM87B, RAB5C, MCL1, ITPRIPL1, SLC36A4, RRAS, FBXL20, ASB7, IRAK4, GAPDHS, XIAP, CSNK1D,
ANKRD44, RPS12, FOXO4, ULK1, YWHAB, RPS21, ZNF560, BRD1, CORO1B, TEAD4, STK38, PRKDC, RPS5, GK5, SMYD4, PIK3C2G, TRPM2, ATP6V0A2, POLDIP3, HDAC8, CCND1, FOSL2, CDKL4, NPRL3, RAB6B,
CRLS1, RAP2B, ALPL, TNKS2, ARL4A, RASL11A

Kinase: RPS6KB2 (ribosomal protein S6 kinase B2)
